Gene set: PMC2853417__F7
Species: Homo sapiens
Database: Harmonizome dataset PFOCR Pathway Figure Associations 2024
Description: Differentially expressed genes in the estrogen receptor signaling pathway (Pathway Figure Optical Character Recognition, )
Study: PMC2853417
Link: https://pfocr.wikipathways.org/figures/PMC2853417__F7.html
Set type: pathway
Association: protein-pathway associations extracted from figures in published literature
Measurement: association by literature curation

Genes (7):
CARM1, DDX5, HDAC3, IGFBP1, NR0B2, PELP1, TBP
